# TG(18:0/20:4(5Z,8Z,11Z,14Z)/20:4(8Z,11Z,14Z,17Z))

Organism: Homo sapiens
Source: Harmonizome dataset HMDB Metabolites of Enzymes
Set type: metabolite
Association: protein-metabolite associations by manual literature curation
Measurement: association by literature curation

Genes (34):
APOA1 APOA4 APOA5 APOB APOC3 APOE CD36 CEL CES1 CETP CPT1A CPT1B CPT2 DGAT1 DGAT2 LIPA LIPC LIPE LIPF LIPG LPL MGLL MOGAT1 MOGAT2 MOGAT3
MTTP P4HB PLB1 PNLIP PNLIPRP1 PNLIPRP2 PNPLA3 PNPLA4 SLC27A1

Link: http://www.hmdb.ca/metabolites/HMDB45203
